Cell type: Endocrine cell, Pancreatic duct
Species: Mus musculus
Database: CellMarker 2.0
Cell Ontology: CL:0000163
Papers: Single-cell transcriptome analysis defines heterogeneity of the murine pancreatic ductal tree. eLife 2021 (PMID 34009124)
Tissue: Pancreatic duct
Condition: normal

Marker genes (1):
- Chga (chromogranin A): experiment (PMID 34009124)
